microRNA set: ERP29
Species: Homo sapiens
Database: miEAA, miRTarBase mature

microRNAs (2):
hsa-miR-122-5p, hsa-miR-744-5p
